MP_DECREASED_MIDBRAIN_SIZE
Mus musculus, MSigDB 2026.2.Mm, Mammalian Phenotype Ontology

size reduction or truncation of the brain region derived from the middle of the three cerebral vesicles of the embryo; this region controls sensory and motor functions in the adult, including eye movement and coordination of auditory and visual reflexes

Exact source: MP:0012089

Members (22):
- Lmnb1 (lamin B1)
- Cripto (cripto, EGF-CFC family member)
- Dyrk1a (dual-specificity tyrosine phosphorylation regulated kinase 1a)
- Ssbp3 (single-stranded DNA binding protein 3)
- Csnk2a1 (casein kinase 2, alpha 1 polypeptide)
- Dkk1 (dickkopf WNT signaling pathway inhibitor 1)
- Pign (phosphatidylinositol glycan anchor biosynthesis, class N)
- Hsd17b7 (hydroxysteroid (17-beta) dehydrogenase 7)
- Smg9 (SMG9 nonsense mediated mRNA decay factor)
- En1 (engrailed 1)
- Rax (retina and anterior neural fold homeobox)
- Dync2i2 (dynein 2 intermediate chain 2)
- Tubb2b (tubulin, beta 2B class IIB)
- Otx2 (orthodenticle homeobox 2)
- Shh (sonic hedgehog signaling molecule)
- Cit (citron)
- Hgs (HGF-regulated tyrosine kinase substrate)
- Dync2i1 (dynein 2 intermediate chain 1)
- Usp14 (ubiquitin specific peptidase 14)
- Otx1 (orthodenticle homeobox 1)
- Ccnf (cyclin F)
- Erf (Ets2 repressor factor)
